# endosomal transport

Organism: Canis lupus familiaris
Source: Gene Ontology annotations
Aspect: biological process
Evidence codes: IBA biological aspect of ancestor; IEA electronic annotation; ISS sequence or structural similarity

The directed movement of substances mediated by an endosome, a membrane-bounded organelle that carries materials enclosed in the lumen or located in the endosomal membrane.

Genes annotated directly (5):
- RAB5C (RAB5C, member RAS oncogene family): involved in, ISS; IEA
- AP5S1 (adaptor related protein complex 5 subunit sigma 1): involved in, IEA; IBA
- RAB10 (RAB10, member RAS oncogene family): involved in, IEA; ISS
- AP5B1 (adaptor related protein complex 5 subunit beta 1): involved in, IEA; IBA
- RAB5A (RAB5A, member RAS oncogene family): involved in, ISS; IEA

Genes annotated directly: involved in, IBA (6):
LOC119867035 RAB22A ITSN2 ARL8B ARL8A SNAPIN

Genes annotated directly: involved in, IBA; IEA (16):
BLOC1S1, ANXA8L1, ZFYVE16, REPS2, LOC102156511, WASHC4, VPS16, SNX9, A0A8I3P9Q7, ZFYVE9, ALS2, SNX18, CLEC16A, TMCC1, BLOC1S2, VPS4A

Genes annotated directly: involved in, IEA (28):
- ABCA1 (ATP binding cassette subfamily A member 1)
- ALS2CL (ALS2 C-terminal like)
- ANKFY1 (ankyrin repeat and FYVE domain containing 1)
- AP5M1 (adaptor related protein complex 5 subunit mu 1)
- AP5Z1 (adaptor related protein complex 5 subunit zeta 1)
- ARHGAP1 (Rho GTPase activating protein 1)
- CALY (calcyon neuron specific vesicular protein)
- CDC50B (cell division cycle 50 P4-ATPase accessory subunit B)
- CORO1C (coronin 1C)
- DPY30 (dpy-30 histone methyltransferase complex regulatory subunit)
- EHD1 (EH domain containing 1)
- EHD2 (EH domain containing 2)
- EHD3 (EH domain containing 3)
- EHD4 (EH domain containing 4)
- EPS15 (epidermal growth factor receptor pathway substrate 15)
- EPS15L1 (epidermal growth factor receptor pathway substrate 15 like 1)
- LAMTOR1 (late endosomal/lysosomal adaptor, MAPK and MTOR activator 1)
- MYO5B (myosin VB)
- NSG1 (neuronal vesicle trafficking associated 1)
- NSG2 (neuronal vesicle trafficking associated 2)
- RAB35 (RAB35, member RAS oncogene family)
- SGSM3 (small G protein signaling modulator 3)
- SNX27 (sorting nexin 27)
- SNX32 (sorting nexin 32)
- SNX33 (sorting nexin 33)
- VPS4B (vacuolar protein sorting 4 homolog B)
- VTI1A (vesicle transport through interaction with t-SNAREs 1A)
- WIPI1 (WD repeat domain, phosphoinositide interacting 1)

Further genes annotated to more specific terms (162):
PLEKHA3, DENND5A, A0A8I3M9M7, ARHGAP44, CHMP5, SNX6, VPS26C, CHMP4C, GBF1, VAMP4, LEPROTL1, SNX7, MVB12A, MICALL2, DENND1B, RAB9B, WIPF3, HOOK2, AP3D1, CLTC, TBC1D10B, GRIPAP1, ANKRD27, CHMP3, VPS28,
DENND2A, A0A8I3S2R9, ATP6AP1, GRIP1, HEATR5A, VPS53, CLTCL1, HEATR5B, RAB11FIP4, HGS, WDR91, CHMP4A, TRAPPC2L, RAB14, SNF8, ATG14, SNX5, STX6, AKTIP, PHETA1, TAX1BP3, LOC119868814, VTA1, STX10, DOP1B,
CCDC22, SORL1, STX16, RILP, DENND1A, SNX8, TMEM87A, STAM, VPS35, RAB12, RAB13, WDR81, EHBP1, VPS35L, RAB6A, VPS50, LMTK2, PIK3R4, LYST, TBC1D5, SLC66A2, LOC119866770, RAB17, BET1L, RCSD1,
SNX1, RAB4B, TMF1, VPS54, SEC16A, PIKFYVE, LRRC7, SNX4, MYO1D, VPS29, HOOK3, WASHC2C, CLN5, ARL1, LEPROT, DENND1C, SNX17, PXK, VPS26B, VPS36, A0A8I3MDY7, A0A8I3MYL0, STX8, TBC1D23, SCRIB,
RAB11FIP3, CHMP4B, VPS52, TRAPPC9, PHETA2, DCTN1, SNX3, GRIP2, GCC2, CHMP2A, CCDC93, ARFRP1, RIC1, RUFY4, PREPL, PTPN23, LOC100686869, A0A8I3PEM5, SNX2, BLTP3B, HOOK1, VTI1B, GGA1, SORT1, SNX16,
STX5, RAB29, TMEM50A, TRARG1, RGP1, TMEM87B, VPS25, SNX12, VPS51, SNAP23, RAB11A, RAB7A, SNX30, LRRC1, TRIM27, ERBIN, CHMP2B, ARL4C, CHMP1A, RAB9A, A0A8I3PJ22, FHIP1B, TRAPPC10, TBC1D10A, MICALL1,
CHMP7, WASHC1, SNX31, MON2, TBC1D17, PLEKHJ1, MAGEL2, A0A8I3S365, RAB8A, VCP, YKT6, BECN1

Identifier: GO:0016197
Synonyms: endosome localisation
Parent terms: is a vesicle-mediated transport; is a intracellular transport
Child terms with annotated genes: endocytic recycling (66); endosome transport via multivesicular body sorting pathway (27); retrograde transport, endosome to Golgi (85); trans-Golgi network to recycling endosome transport (1); vesicle-mediated transport between endosomal compartments (19); synaptic vesicle endosomal processing (4)
